Organism: Homo sapiens
Source: Enrichr library PheWeb 2019
Set type: genes mapped to variants associated with a trait
Resource: http://pheweb.sph.umich.edu/

Genes (19):
- ASTL (astacin like metalloendopeptidase)
- ATP10A (ATPase phospholipid transporting 10A (putative))
- C11orf40 (chromosome 11 putative open reading frame 40)
- CHST8 (carbohydrate sulfotransferase 8)
- CSMD1 (CUB and Sushi multiple domains 1)
- DCBLD1 (discoidin, CUB and LCCL domain containing 1)
- DISP1 (dispatched RND transporter family member 1)
- GOPC (golgi associated PDZ and coiled-coil motif containing)
- MAP1LC3C (microtubule associated protein 1 light chain 3 gamma)
- MCM4 (minichromosome maintenance complex component 4)
- MYCN (MYCN proto-oncogene, bHLH transcription factor)
- OR13H1 (olfactory receptor family 13 subfamily H member 1)
- OR5AN1 (olfactory receptor family 5 subfamily AN member 1)
- PRKDC (protein kinase, DNA-activated, catalytic subunit)
- SALL1 (spalt like transcription factor 1)
- SPIDR (scaffold protein involved in DNA repair)
- TRPM8 (transient receptor potential cation channel subfamily M member 8)
- UBE2V2 (ubiquitin conjugating enzyme E2 V2)
- ZFHX3 (zinc finger homeobox 3)

Gene set: Cancer of the mouth floor
